Organism: Homo sapiens
Source: Enrichr library Rummagene transcription factors
Set type: gene sets mined from supplementary tables of open-access papers
Resource: https://rummagene.com/

Genes (61):
- PAPSS2 (3'-phosphoadenosine 5'-phosphosulfate synthase 2)
- FBLN2 (fibulin 2)
- ADGRL1 (adhesion G protein-coupled receptor L1)
- ERBB3 (erb-b2 receptor tyrosine kinase 3)
- SLC44A4 (solute carrier family 44 member 4)
- HSP90AA4P (heat shock protein 90 alpha family class A member 4, pseudogene)
- SPP1 (secreted phosphoprotein 1)
- TRPA1 (transient receptor potential cation channel subfamily A member 1)
- ISG20 (interferon stimulated exonuclease gene 20)
- SLCO1A2 (solute carrier organic anion transporter family member 1A2)
- TMEM169 (transmembrane protein 169)
- HSPB1 (heat shock protein family B (small) member 1)
- HSPA1A (heat shock protein family A (Hsp70) member 1A)
- GMIP (GEM interacting protein)
- HID1 (HID1 domain containing)
- PC (pyruvate carboxylase)
- MUC20 (mucin 20, cell surface associated)
- BAG3 (BAG cochaperone 3)
- IDO1 (indoleamine 2,3-dioxygenase 1)
- ZSWIM4 (zinc finger SWIM-type containing 4)
- IAPP (islet amyloid polypeptide)
- SACK1G (scaffolding CK1 anchoring protein G)
- EVI5L (ecotropic viral integration site 5 like)
- CSF2 (colony stimulating factor 2)
- FBXW10B (F-box and WD repeat domain containing 10B)
- ZFAND2A (zinc finger AN1-type containing 2A)
- CCR7 (C-C motif chemokine receptor 7)
- RPL36A (ribosomal protein L36a)
- GLIPR2 (GLI pathogenesis related 2)
- QSOX1 (quiescin sulfhydryl oxidase 1)
- MMP1 (matrix metallopeptidase 1)
- CAMK1 (calcium/calmodulin dependent protein kinase I)
- NYNRIN (NYN domain and retroviral integrase containing)
- NOTCH3 (notch receptor 3)
- HEG1 (heart development protein with EGF like domains 1)
- CLDN1 (claudin 1)
- IL13RA2 (interleukin 13 receptor subunit alpha 2)
- HPCAL4 (hippocalcin like 4)
- DENND2A (DENN domain containing 2A)
- HSP90AA1 (heat shock protein 90 alpha family class A member 1)
- NRG1 (neuregulin 1)
- PARP3 (poly(ADP-ribose) polymerase family member 3)
- HSPA4L (heat shock protein family A (Hsp70) member 4 like)
- HSPA1L (heat shock protein family A (Hsp70) member 1 like)
- PTOV1 (PTOV1 extended AT-hook containing adaptor protein)
- SLC16A12 (solute carrier family 16 member 12)
- DNAJB1 (DnaJ heat shock protein family (Hsp40) member B1)
- RELB (RELB proto-oncogene, NF-kB subunit)
- MAFF (MAF bZIP transcription factor F)
- SEPTIN5 (septin 5)
- KIF7 (kinesin family member 7)
- A4GALT (alpha 1,4-galactosyltransferase (P1PK blood group))
- VWA5B2 (von Willebrand factor A domain containing 5B2)
- SERPINH1 (serpin family H member 1)
- CLDN16 (claudin 16)
- FKBP4 (FKBP prolyl isomerase 4)
- DSG3 (desmoglein 3)
- FLNC (filamin C)
- FBXW10 (F-box and WD repeat domain containing 10)
- SYNC (syncoilin, intermediate filament protein)
- SYT11 (synaptotagmin 11)

Set: PMC5614556-elife-28652-fig2-data3.xlsx-HSF1 TMP-GeneSymbol HSF1
Study: PMC5614556
